response to luteinizing hormone
Canis lupus familiaris, Gene Ontology annotations

Any process that results in a change in state or activity of a cell or an organism (in terms of movement, secretion, enzyme production, gene expression, etc.) as a result of a luteinizing hormone stimulus.

Identifier: GO:0034699
Synonyms: response to luteinizing hormone stimulus
Parent terms: is a response to gonadotropin; is a response to peptide hormone
Child terms with annotated genes: cellular response to luteinizing hormone stimulus (3)
Aspect: biological process
Evidence codes: IEA electronic annotation

Genes annotated directly (2):
- NPR2 (natriuretic peptide receptor 2): involved in, IEA
- TGFBR3 (transforming growth factor beta receptor 3): involved in, IEA

Further genes annotated to more specific terms (3):
- EDN1 (endothelin 1)
- LHCGR (luteinizing hormone/choriogonadotropin receptor)
- EDNRA (endothelin receptor type A)
